Set: tryptamine
Species: Homo sapiens
Database: Harmonizome dataset CTD Gene-Chemical Interactions
Description: An aminoalkylindole consisting of indole having a 2-aminoethyl group at the 3-position. (Chemical Entities of Biological Interest Ontology, CHEBI_16765)
Link: http://ctdbase.org/detail.go?type=chem&acc=C030820
Set type: chemical
Association: gene-chemical associations by manual literature curation
Measurement: association by literature curation

Genes (9):
CASP3, CASP9, CYP2A6, GAST, HTR2A, SLC6A2, SLC6A3, SLC6A4, TAAR1
